Organism: Homo sapiens
Source: Enrichr library Rummagene signatures
Set type: gene sets mined from supplementary tables of open-access papers
Resource: https://rummagene.com/

Labelled down (27):
- ACOT11 (acyl-CoA thioesterase 11)
- AP1S3 (adaptor related protein complex 1 subunit sigma 3)
- CELF1 (CUGBP Elav-like family member 1)
- CRTAP (cartilage associated protein)
- CTNNA1 (catenin alpha 1)
- EFTUD2 (elongation factor Tu GTP binding domain containing 2)
- FKBP15 (FKBP prolyl isomerase family member 15)
- FLNB (filamin B)
- GIT2 (GIT ArfGAP 2)
- HNRNPD (heterogeneous nuclear ribonucleoprotein D)
- HSPG2 (heparan sulfate proteoglycan 2)
- LUZP1 (leucine zipper protein 1)
- NECTIN2 (nectin cell adhesion molecule 2)
- NMT1 (N-myristoyltransferase 1)
- PDXK (pyridoxal kinase)
- PHLDB2 (pleckstrin homology like domain family B member 2)
- PLEKHG3 (pleckstrin homology and RhoGEF domain containing G3)
- POLR3H (RNA polymerase III subunit H)
- PRKCA (protein kinase C alpha)
- PSME4 (proteasome activator subunit 4)
- SAMD1 (sterile alpha motif domain containing 1)
- SPTBN1 (spectrin beta, non-erythrocytic 1)
- TBL1X (transducin beta like 1 X-linked)
- TBL1Y (transducin beta like 1 Y-linked)
- TRIM32 (tripartite motif containing 32)
- VANGL1 (VANGL planar cell polarity protein 1)
- ZNF709 (zinc finger protein 709)

Gene set: PMC4219345-1471-2121-14-52-S5.xlsx-Sheet1-Transcript Bound To BORIS In hNP1 And Down-Regulated During Differentiation
Study: PMC4219345
